# Sparse axillary hair

Organism: Homo sapiens
Source: Enrichr library DisGeNET
Set type: genes associated with a disease
Resource: https://www.disgenet.org

Genes (34):
- AR (androgen receptor)
- AXL (AXL receptor tyrosine kinase)
- CCDC141 (coiled-coil domain containing 141)
- CYB5A (cytochrome b5 type A)
- CYP17A1 (cytochrome P450 family 17 subfamily A member 1)
- DMRT3 (doublesex and mab-3 related transcription factor 3)
- DUSP6 (dual specificity phosphatase 6)
- FEZF1 (FEZ family zinc finger 1)
- FGF17 (fibroblast growth factor 17)
- FLRT3 (fibronectin leucine rich transmembrane protein 3)
- FSHB (follicle stimulating hormone subunit beta)
- GATA4 (GATA binding protein 4)
- GJB6 (gap junction protein beta 6)
- GNRH1 (gonadotropin releasing hormone 1)
- GNRHR (gonadotropin releasing hormone receptor)
- HLA-DRA (major histocompatibility complex, class II, DR alpha)
- IL17RD (interleukin 17 receptor D)
- LHB (luteinizing hormone subunit beta)
- MAP3K1 (mitogen-activated protein kinase kinase kinase 1)
- NR0B1 (nuclear receptor subfamily 0 group B member 1)
- NR5A1 (nuclear receptor subfamily 5 group A member 1)
- POLR3B (RNA polymerase III subunit B)
- SEMA3E (semaphorin 3E)
- SOX9 (SRY-box transcription factor 9)
- SPRY4 (sprouty RTK signaling antagonist 4)
- SRA1 (steroid receptor RNA activator 1)
- SRY (sex determining region Y)
- TBX3 (T-box transcription factor 3)
- TP63 (tumor protein p63)
- VAMP7 (vesicle associated membrane protein 7)
- WDR11 (WD repeat domain 11)
- WT1 (WT1 transcription factor)
- WWOX (WW domain containing oxidoreductase)
- ZFPM2 (zinc finger protein, FOG family member 2)
